# UTP catabolic process

Organism: Gallus gallus
Source: Gene Ontology annotations
Aspect: biological process
Evidence codes: IEA electronic annotation

The chemical reactions and pathways resulting in the breakdown of UTP, uridine (5'-)triphosphate.

Genes annotated directly (1):
- ENTPD7 (ectonucleoside triphosphate diphosphohydrolase 7): involved in, IEA

Identifier: GO:0046052
Synonyms: UTP breakdown; UTP catabolism; UTP degradation; UTP hydrolysis
Parent terms: is a nucleoside triphosphate catabolic process; is a pyrimidine ribonucleoside triphosphate catabolic process; is a pyrimidine ribonucleotide catabolic process; is a UTP metabolic process
